microRNA set: negative regulation of locomotion involved in locomotory behavior (GO:0090327)
Species: Rattus norvegicus
Database: miEAA, GO Annotations indirect mature

microRNAs (1):
- rno-miR-132-3p
